Organism: Homo sapiens
Source: Probes & Drugs

Targets (26):
- HTR6 (5-hydroxytryptamine receptor 6): biochemical pActivity 5.35
- ADRA2C (adrenoceptor alpha 2C): inducer, inhibitor
- HTR1F (5-hydroxytryptamine receptor 1F): biochemical pActivity 5.35
- ADRA1A (adrenoceptor alpha 1A): inducer, inhibitor
- HTR3A (5-hydroxytryptamine receptor 3A): biochemical pActivity 5.35
- ADRA2B (adrenoceptor alpha 2B): inducer, inhibitor
- HTR1D (5-hydroxytryptamine receptor 1D): biochemical pActivity 5.35
- SLC18A2 (solute carrier family 18 member A2): inducer, inhibitor; drug target
- SLC6A4 (solute carrier family 6 member 4): biochemical pActivity 5.75; cellular pActivity 5.01
- HTR2B (5-hydroxytryptamine receptor 2B): biochemical pActivity 5.35
- SLC6A3 (solute carrier family 6 member 3): negative modulator, inhibitor, releasing agent; biochemical pActivity 6.96; cellular pActivity 6.75; drug target
- ADRA2A (adrenoceptor alpha 2A): inducer, inhibitor
- MAOA (monoamine oxidase A): biochemical pActivity 4.84
- SLC6A2 (solute carrier family 6 member 2): inhibitor, negative modulator; biochemical pActivity 7.0; cellular pActivity 6.6
- HTR4 (5-hydroxytryptamine receptor 4): biochemical pActivity 5.35
- TAAR1 (trace amine associated receptor 1): agonist; biochemical pActivity 6.45; cellular pActivity 6.12
- HTR3B (5-hydroxytryptamine receptor 3B): biochemical pActivity 5.35
- HTR5BP (5-hydroxytryptamine receptor 5B, pseudogene): biochemical pActivity 5.35
- ADRA1B (adrenoceptor alpha 1B): antagonist
- ADRA1D (adrenoceptor alpha 1D): inducer, inhibitor
- HTR5A (5-hydroxytryptamine receptor 5A): biochemical pActivity 5.35
- HTR1B (5-hydroxytryptamine receptor 1B): biochemical pActivity 5.35
- HTR1A (5-hydroxytryptamine receptor 1A): biochemical pActivity 5.35
- HTR2A (5-hydroxytryptamine receptor 2A): biochemical pActivity 5.35
- HTR7 (5-hydroxytryptamine receptor 7): biochemical pActivity 5.35
- HTR2C (5-hydroxytryptamine receptor 2C): biochemical pActivity 5.35

Compound: DEXTROAMPHETAMINE
